L-alanine:2-oxoglutarate transaminase activity
Saccharomyces cerevisiae S288C, Gene Ontology annotations

Catalysis of the reaction: L-alanine + 2-oxoglutarate = pyruvate + L-glutamate.

Identifier: GO:0004021
Synonyms: L-alanine:2-oxoglutarate aminotransferase activity
Parent terms: is a L-alanine:oxo-acid transaminase activity
Aspect: molecular function
Evidence codes: IEA electronic annotation; IMP mutant phenotype; RCA reviewed computational analysis

Genes annotated directly (1):
- ALT1 (alanine transaminase ALT1): enables, IMP PMID:19396236; IEA; RCA (part of L-alanine catabolic process; has input 2-oxoglutarate(2-); has input L-alanine zwitterion; has output pyruvate; has output L-glutamate(1-)); RCA (part of L-alanine biosynthetic process; has input pyruvate; has input L-glutamate(1-); has output 2-oxoglutarate(2-); has output L-alanine zwitterion)
